# embryonic/larval hypocerebral ganglion

Organism: Drosophila melanogaster
Source: Alliance of Genome Resources curated wild-type expression

Small ganglion of the embryonic or larval stomatogastric nervous system. At embryonic stage 17, it is located on the left hand side of the embryo, between the two brain hemispheres and behind the supraesophageal commissure. It is more compact than the paraesophageal ganglion and occupies a more dorsal position. It contains approximately 10-12 neurons.

Genes expressed here (11):
- tup (tailup): (embryonic stage 16, RNA in situ); (embryonic stage 15, RNA in situ); 2 more
- ATP7 (ATP7): (third instar larval stage, in situ reporter) PMID:22981378
- CG17544 (uncharacterized protein): (embryonic stage 15, RNA in situ); (embryonic stage 14, RNA in situ); 2 more
- rau (rau): (embryonic stage 15, RNA in situ); (embryonic stage 13, RNA in situ); 2 more
- SP1173 (SP1173): (embryonic stage 16, RNA in situ); (embryonic stage 13, RNA in situ); 2 more
- ab (abrupt): (embryonic stage 16, in situ reporter) PMID:7884047; (embryonic stage 15, in situ reporter) PMID:7884047
- Dscam1 (Down syndrome cell adhesion molecule 1): (embryonic stage 17, immunohistochemistry) PMID:36454543; (embryonic stage 16, immunohistochemistry) PMID:36454543
- CG5849 (uncharacterized protein): (embryonic stage 15, RNA in situ); (embryonic stage 14, RNA in situ); 2 more
- sNPF (short neuropeptide F precursor): (third instar larval stage, immunohistochemistry) PMID:22981378; (third instar larval stage, immunohistochemistry) PMID:19319573; 1 more
- Ret (Ret oncogene): (embryonic stage 16, RNA in situ) PMID:11158593; (embryonic stage 17, RNA in situ) PMID:11158593
- Ets65A (Ets at 65A): (embryonic stage 15, RNA in situ); (embryonic stage 14, RNA in situ); 2 more

Identifier: FBbt:00002632
Synonyms: esophageal ganglion 2; HCG; larval hypocerebral ganglion
Parent terms: is a hypocerebral ganglion; is a anterior ectoderm derivative; part of embryonic/larval stomatogastric nervous system
